Organism: Saccharomyces cerevisiae S288C
Source: Saccharomyces Genome Database phenotype annotations

Genes whose perturbation gives this phenotype (1):
- RSO55 (Rso55p): null, classical genetics PMID:33686140

Phenotype: resistance to chemicals: decreased (erythromycin)
Parent terms: is a resistance to chemicals: decreased
